STAM (Homo sapiens): relations recorded in curated interaction databases

STAM interacts with AHCYL1 (BioGRID) [PMID 22939629]; ARRB1 (BioGRID) [PMID 20505072, 32753481]; ARRDC3 (BioGRID) [PMID 27226565]; ASAP1 (IntAct) [PMID 16636290]; ATG13 (BioGRID) [PMID 35271311]; ATG4B (BioGRID) [PMID 35271311]; B3GAT1 (BioGRID) [PMID 34079125]; BAG2 (BioGRID) [PMID 33961781]; BCAR1 (BioGRID) [PMID 33001583]; BET1 (IntAct/BioGRID) [PMID 29568061]; BLZF1 (BioGRID) [PMID 35271311]; BSG (BioGRID) [PMID 34709727]; CALCOCO2 (BioGRID) [PMID 33545068]; CAV1 (BioGRID) [PMID 34079125]; CCNF (BioGRID) [PMID 36114006]; CD79B (BioGRID) [PMID 17878339]; CELA2A (BioGRID) [PMID 33961781]; CFTR (IntAct) [PMID 36012204]; CHAT (IntAct) [PMID 32814053]; CLTC (BioGRID) [PMID 16431367, 16716190, 29604273]; CLTCL1 (BioGRID) [PMID 29604273]; CPLX1 (BioGRID) [PMID 22939629]; CXCR4 (BioGRID) [PMID 20505072, 22275353]; CYRIB (BioGRID) [PMID 33961781]; DCAF15 (BioGRID) [PMID 31452512].
STAM interacts with DNAJB1 (BioGRID) [PMID 33961781]; DNAJB6 (BioGRID) [PMID 33961781]; DTX3L (BioGRID) [PMID 24790097]; E2F1 (BIND) [PMID 12808131]; EMC8 (BioGRID) [PMID 35271311]; EMC9 (BioGRID) [PMID 35271311]; EPHA2 (IntAct/BioGRID) [PMID 35384245]; EPHA5 (IntAct/BioGRID) [PMID 35384245]; EPHA8 (IntAct/BioGRID) [PMID 35384245]; EPS15 (HPRD) [PMID 12551915]; ESR2 (BioGRID) [PMID 29509190]; FBF1 (IntAct/BioGRID) [PMID 26638075]; FGFR1 (IntAct/BioGRID) [PMID 35384245]; FGFR2 (IntAct/BioGRID) [PMID 35384245]; FGFR3 (IntAct) [PMID 32814053]; FGFR4 (IntAct/BioGRID) [PMID 35384245]; FURIN (BioGRID) [PMID 34709727]; GGA1 (BioGRID) [PMID 26344197]; GJA1 (BioGRID) [PMID 34079125]; GJD3 (BioGRID) [PMID 34079125]; HAVCR1 (BioGRID) [PMID 29742433]; HGS (IntAct/DIP/BioGRID/HPRD) [PMID 9407053, 12551915, 13679051, 16189514, 19278655, 20505072 and 12 more]; HNF4A (BIND) [PMID 14988562]; HRAS (IntAct) [PMID 32814053]; HSPA1A (BioGRID) [PMID 33961781].
STAM interacts with HSPA1B (BioGRID) [PMID 33961781]; HSPA7 (BioGRID) [PMID 33961781]; HSPA8 (BioGRID) [PMID 33961781]; HSPBP1 (BioGRID) [PMID 33961781]; HSPH1 (BioGRID) [PMID 35271311]; IFITM1 (BioGRID) [PMID 34709727]; IFITM3 (BioGRID) [PMID 34709727]; IGBP1 (BioGRID) [PMID 22939629]; IKBIP (BioGRID) [PMID 33961781]; IST1 (BioGRID) [PMID 35271311]; ITCH (BioGRID) [PMID 22275353, 26508657]; JAK1 (HPRD) [PMID 9133424]; JAK2 (BioGRID/HPRD) [PMID 9133424]; JAK3 (BioGRID/HPRD) [PMID 9133424, 10899310]; KCNE3 (BioGRID) [PMID 33961781]; KCNJ2 (IntAct) [PMID 32541000]; LAMP2 (BioGRID) [PMID 34079125]; LAMP3 (BioGRID) [PMID 34079125]; LCP2 (IntAct) [PMID 17235283]; LILRA5 (BioGRID) [PMID 33961781]; LSAMP (IntAct) [PMID 32814053]; MAP3K1 (BioGRID) [PMID 25260751]; MAPT (IntAct) [PMID 35063084]; MAX (BIND) [PMID 12808131]; MED28 (IntAct/BioGRID) [PMID 16964398].
STAM interacts with MIB1 (BioGRID) [PMID 31462741]; MVB12A (BioGRID) [PMID 35271311]; NAA40 (BioGRID) [PMID 33916271]; NCAPH (BioGRID) [PMID 35271311]; NCEH1 (IntAct/BioGRID) [PMID 28514442, 33961781]; NTRK1 (IntAct/BioGRID) [PMID 25921289, 35384245]; NTRK3 (IntAct/BioGRID) [PMID 35384245]; NUP58 (IntAct) [PMID 32814053]; OPTN (BioGRID) [PMID 31723608]; PDCD6IP (BioGRID) [PMID 29604273]; PDGFRA (IntAct/BioGRID) [PMID 35384245]; PDZD8 (BioGRID) [PMID 35271311]; PIR (BioGRID) [PMID 22939629]; PJA1 (BioGRID) [PMID 22626734]; PMEPA1 (BioGRID) [PMID 28218281]; PML (BioGRID) [PMID 34795231]; PPM1G (BioGRID) [PMID 22939629]; PPP1CA (BIND/IntAct/BioGRID/HPRD) [PMID 15231748]; PPP1CC (BioGRID) [PMID 23080069]; PPP2CA (BioGRID) [PMID 33961781]; PRDX5 (BioGRID) [PMID 22939629]; PSMA5 (BioGRID) [PMID 34831298]; PTPN23 (BioGRID) [PMID 26456826, 34761192]; PTPRN2 (IntAct/BioGRID) [PMID 27880917]; RAP1B (BioGRID) [PMID 33961781].
STAM interacts with RFFL (BioGRID) [PMID 22626734]; RHBDF2 (BioGRID) [PMID 31177093]; RHOG (IntAct) [PMID 33513601]; RHOJ (BioGRID) [PMID 31871319]; RHOU (BioGRID) [PMID 31871319]; RIPK4 (IntAct) [PMID 35914814]; RNF11 (IntAct) [PMID 32814053]; RNF43 (BioGRID) [PMID 34702444]; RPS27A (IntAct/BioGRID) [PMID 19278655, 20150893, 35271311]; S100A11 (BioGRID) [PMID 22939629]; SEC13 (BioGRID) [PMID 29604273]; SEC24B (BioGRID) [PMID 29604273]; SEC31A (BioGRID) [PMID 19054391, 29604273]; SERPINH1 (BioGRID) [PMID 22939629]; SNTA1 (IntAct/BioGRID) [PMID 18468998]; SNX1 (IntAct/BioGRID) [PMID 28514442, 33961781]; SORT1 (BioGRID) [PMID 11390366]; SPDYE7P (BioGRID) [PMID 33961781]; SQSTM1 (BioGRID) [PMID 33545068]; STAM2 (BioGRID) [PMID 13679051, 33961781, 35271311]; STAMBP (IntAct/BioGRID/HPRD) [PMID 10383417, 10982817, 12810066, 15314065, 16431367, 16520378 and 6 more]; STMN2 (BioGRID) [PMID 22939629]; STUB1 (BioGRID) [PMID 22939629]; STX6 (BioGRID) [PMID 34079125]; SULT1A1 (BioGRID) [PMID 22939629].
STAM interacts with TAF1 (BIND) [PMID 12808131]; TBCK (BioGRID) [PMID 22939629]; TCF25 (BioGRID) [PMID 33961781]; TGM1 (BioGRID) [PMID 33961781]; TGOLN2 (IntAct/BioGRID) [PMID 29568061]; THADA (BioGRID) [PMID 22939629]; TIMM8A (BioGRID/HPRD) [PMID 12745081]; TLE3 (BioGRID) [PMID 26344197]; TMEM17 (IntAct/BioGRID) [PMID 26638075]; TMEM216 (IntAct/BioGRID) [PMID 26638075]; TMT1A (BioGRID) [PMID 34079125]; TOLLIP (BioGRID) [PMID 33545068]; TPM2 (BioGRID) [PMID 22939629]; TPTE (IntAct/BioGRID) [PMID 27880917]; TRAF7 (IntAct/BioGRID) [PMID 28514442, 33961781]; TRIM54 (BioGRID) [PMID 22626734]; TRIM55 (BioGRID) [PMID 22626734]; TRIM63 (BioGRID) [PMID 22626734]; TRIM67 (BioGRID) [PMID 36215168]; TSG101 (BioGRID) [PMID 35271311]; UBA1 (IntAct) [PMID 25260751]; UBA52 (IntAct/BioGRID) [PMID 19278655, 20150893]; UBB (IntAct/BioGRID) [PMID 19278655, 20150893]; UBC (IntAct/BioGRID) [PMID 12750381, 16771824, 17078930, 19111546, 19278655, 20150893 and 8 more]; UBE2N (IntAct) [PMID 25260751].
STAM interacts with UBE2V1 (IntAct) [PMID 25260751]; UBE4B (BioGRID) [PMID 24344129]; UBQLN2 (BioGRID) [PMID 22939629, 33277362]; UBQLN4 (BioGRID) [PMID 22939629]; UNK (BioGRID) [PMID 22939629]; USP15 (BioGRID) [PMID 22626734]; USP28 (BioGRID) [PMID 22626734]; USP34 (BioGRID) [PMID 22939629]; USP8 (BioGRID/HPRD) [PMID 10982817, 16520378, 20736164, 29604273]; VPS33A (BioGRID) [PMID 29778605]; WIF1 (BioGRID) [PMID 33961781]; WWP2 (BioGRID) [PMID 35331737]; YWHAB (IntAct/BioGRID) [PMID 24255178]; ZFPL1 (BioGRID) [PMID 34079125]; ZNRD2 (BioGRID) [PMID 22939629]; ZPR1 (BioGRID) [PMID 22939629]; ZRANB1 (BioGRID) [PMID 35944360]; ZRANB2 (BioGRID) [PMID 22939629].
STAM is in a complex with HGS (IntAct/CORUM) [PMID 14681455, 19278655, 23166352]; LITAF (CORUM) [PMID 23166352].